# P35226 (part 11 of 11)

Organism: Homo sapiens
Source: GTRD 20.06
Method: at least one ChIP-seq meta-cluster of the factor in the promoter, -1000 to +100 bp from the transcription start site

Bound genes, continued:
ENSG00000225711, RAP1GAP, CD47, ENSG00000283445, TLCD4-RWDD3, AL161668.1, RPSAP31, ENSG00000272086, ENSG00000240992, OR7E7P, ABCE1, RNU6-262P, HORMAD2-AS1, AL512604.3, ENSG00000271711, PCBP4, GRIN3A, LPIN2, ENSG00000259863, METRNL, ENSG00000232298, CHST10, ENSG00000237782, SCRIB, CFAP126,
AL118556.1, AC011753.2, ZBTB10, ABCA5, ENSG00000264246, GPC5, NUP85, MICOS10, CSF2RB, TBATA, ENSG00000238268, KIF3A, LINC00243, KRT33B, PURG, RN7SL177P, XPO6, STIM1-AS1, ENSG00000267676, LRRC37A3, SLC25A18P1, MYL7, ENSG00000258965, RBAK-RBAKDN, BMP6,
EPHB6, SNORD13P3, NBEAL2, CD3E, AC099343.2, BCAM, MFSD2A, ZNF394, IGFN1, FAM120B, MIR3154, LINC02037, NLRP3, ISLR2, MCF2, CNTFR, FAM186B, ENSG00000214584, ENSG00000264714, MBNL1-AS1, MEF2C, TAX1BP1-AS1, TEX48, DHPS, DNAI3,
TPO, RN7SL635P, NDUFAF1, ERC1, ENSG00000224543, PITPNA, PRKCZ, MYH3, AP005432.2, AL161896.1, FCGR3B, COL6A3, BSG, P2RX6, SNRPB, ARMC6, ENSG00000183308, WWTR1, BRSK1, MIR4692, DCST2, HIPK1-AS1, IGHV6-1, MROCKI, HEXIM1,
ACADM, ENSG00000226499, TRIM66, ENSG00000258748, AC022784.3, COL2A1, TMCC1-DT, DECR2, AC004870.4, SENP2, ENSG00000279114, LAMC2, ENSG00000231547, RNU6-1257P, CDKN1A, HP1BP3, ST6GAL1, ENSG00000279478, RNU6-390P, PSEN2, LINC01508, MIR3189, TMEM217, RNU6-272P, UTRN,
ENSG00000251187, AC245140.1, NKAIN1, RPS18P12, ENSG00000226036, AC008056.1, AC048382.1, TMEM184B, RPS19P1, GPS2, PPP1R3G, KICS2, AC004817.1, AC112484.1, ENSG00000229766, AL023284.4, AL049569.1, LY6E, CSTBP1, LINC02869, RFPL3S, RN7SL523P, PREX1, GK2, EFNB2,
NUMBL, INPPL1, ECHDC2, TMEM183AP5, KRT18P26, C1orf198, RNU5A-7P, HOXD1, C12orf43, CIMAP3, ZIK1, LINC01535, NMB, SLC39A11, SLC71A3P, PDCD5, ENSG00000262818, BANF1, RBM42, DKK3, LARS1, KRT18P59, ENSG00000215311, RBM48, AC078795.1,
LMF2, RNA5SP249, PYCR2, SAG, R3HDML, FAM237A, DLG2, FOXI1, AC011498.2, RTP3, OTUB2, KAZALD1, ALG11, ACTE1P, GDA, MIR5695, BTBD1, RNU6-743P, PRR15, ABCC11, KRT18P31, ENSG00000280363, DLGAP1-AS6, MIR124-3, AC145207.2,
CD8A, MIR7973-2, H3C11, ENSG00000251483, SPCS1, KCNC3, MIS18BP1, LOC124903372, MPDU1-AS1, MTCO3P2, ZIC3, NPPA, ZBTB20, ENSG00000244676, ENSG00000278911, AC024610.2, SIN3B, GSK3B-DT, LINC02590, ENSG00000243995, SHFL, MCHR2, ENSG00000227212, ENSG00000258924, UBA1,
PDZD11, LINC01524, LINC02372, RNU6-647P, SPATA31F1, CFAP73, NFATC4, ENSG00000279889, TTLL1, ENOSF1, PTPN13, ENSG00000233537, GOLIM4, STON1, ENSG00000271361, ENSG00000248626, MT-TC, MAPK13, KIF21B, RN7SL711P, LOC107985380, ADAMTS20, NACA2, RUFY2, MIR129-1,
ENSG00000240271, ATP5PO, CCDC181, FUT5, ZNF768, SNIP1, SYPL1P2, PPP1R13B-DT, ENSG00000219491, ENSG00000249287, VAMP1, EIF3EP2, TOB1-AS1, CYB5R2, CSNK1D, ENSG00000265316, ENSG00000229143, ENSG00000254215, WDFY4, AC069234.5, ENSG00000250853, RNU1-46P, SALL2, BCS1L, RPS15,
ENKUR, LRRC9, RPL10P6, FLNB, OLIG3, ADPRS, REM1, AC114812.2, ENSG00000261804, SMBD1P, SESN3, MIPEPP3, VRK2, MIR191, COMMD8, PPP2R1B, ENSG00000266920, ENSG00000272139, MRPS2, ENSG00000257331, AC055764.2, MT-TY, AC087289.2, UFSP1, AP001363.2,
ENSG00000236822, MIR199A2, SAMD14, SNORD114-25, OTULIN, ANKRD11-AS3, MZF1, IRAG1, GATC, BLTP3B-DT, HLA-B, MAPK8, ATP6V0E2, DBIL5P, LOC124903255, ENSG00000249490, RNU6-604P, TAP2, AL389889.1, LINC02746, ZNF740, APOBEC3G, C22orf39, SLC11A1, ZG16,
ZNF546, TMSB4XP4, ENSG00000168746, NACA, RAB35, ENSG00000233717, ENSG00000249593, AC008878.4, STX18-AS1, OTOG, PDIA6, ENSG00000259354, TTC32, RN7SL498P, COX6A2, TICRR, ARMH4, ENSG00000274116, ENSG00000240416, AL451085.1, CIMIP6, ENSG00000259474, RNF19B, BCAT1, ENSG00000240914,
LOC101927609, ENSG00000274627, ENSG00000242849, PIM2, ENSG00000225807, FBXO16, STAG1-DT, ENSG00000225681, MARK1, IDUA, ERGIC1, ENSG00000258539, GTF2I-AS1, PPFIBP2, RPL7AP54, TRBV24OR9-2, MIR3139, AC114956.3, DAZL, UBE2J2, NFIX, NFIL3, RHOC, ACOT8, LOC100420119,
CRABP2, ZNF268, RNF144B, LILRA5, CACNA2D3, AC018645.3, OVCH1, U2SURP-AS1, ENSG00000232518, ISG20, ENSG00000236107, RN7SL267P, SUCLA2, HRH2, RPL3P7, ENSG00000225098, RRP12, AP000879.2, HOMER1, SSBP3P4, FMR1, KCNJ2, AL357093.1, TIMM17A, CRCT1,
ENSG00000267751, GSK3A, KCNH7-AS1, NANOGP3, TAF6L, DEFA6, ENSG00000213783, RNA5SP283, AC005785.1, RASAL2, RNU6-1335P, UQCC3, RRM2P2, OPA3, TRBV28, ENSG00000230833, TEKT3, SPECC1L-ADORA2A, CTF1, SLC25A14, AC013451.2, MKI67, AC079075.1, PIMREG, LINC02389,
ENSG00000247699, ENSG00000223716, CALY, ENSG00000242828, YY1, ENSG00000236017, LAMA3, ENSG00000230952, DUSP1, TEKT1, ENSG00000279196, ENSG00000270798, ENSG00000244422, ZFAND1, ENSG00000223993, AC023034.2, ENSG00000282508, RPS28P2, AVP, ENSG00000254735, NDOR1, FCRLB, ATG5, CUL2, WNT11,
TNRC6C-AS1, ATN1, AP003174.2, GMPS, B3GALT4, NUP42, RFX7, C11orf71, CFAP141, TMEM80, SMAD7, CTXN3, TSHZ3, TOX3, HMHB1, ENSG00000064489, ENSG00000271889, FHDC1, AC016813.1, ZNF500, SMARCB1, ENSG00000241353, ENSG00000229256, ENSG00000232879, FTMT,
NHLRC1, ZNF594-DT, AC104985.2, LINC01164, AC025271.4, ENSG00000270605, ENSG00000260051, ENSG00000270099, EDC4, CPLANE1, ANKRD29, THSD4-AS1, ENSG00000230821, ZC3H18, XKR4, MAD2L1BP, RNU5E-6P, SDAD1P1, RN7SL308P, ZNF561-AS1, ENSG00000196605, SHC1, IGDCC4, AC110769.2, ENSG00000279774,
SGCA, SREBF1, SUMF2, RN7SL382P, SETDB1, INTS7, RABGGTA, MRPS10, ENSG00000262990, TEX28, ENSG00000282940, SNORD58B, ENSG00000258893, ENSG00000259869, TTC39C, MORC2, AC067852.3, MCFD2-AS1, REV1, HOXA6, VTI1B, PLEKHO2, ENSG00000229831, DAOA-AS1, AEBP1,
IFT20, ENSG00000272801, MYO5B, ENSG00000242242, ENSG00000272741, ENSG00000279122, ENSG00000273677, HLTF, ENSG00000226040, GPR137, ENSG00000253852, VTRNA2-1, ENSG00000242324, RNU6-304P, EFR3B, CACYBP, ENSG00000218976, ENSG00000258704, UBA2, ENSG00000225446, PPARD, ENSG00000280389, CDH13, XXYLT1-AS2, CHD4,
RPRM, EPCIP, BNC2-AS1, ENSG00000259010, SERHL, H3C4, ENSG00000260347, ISCA1, BMP7, COL9A2, PLRG1, SMPD3, CEP57L1, ARC, AP1S3, ENSG00000272827, USP7-AS1, CLUHP5, LINC01973, ZNF207, GMPR, AL160313.1, LINC02043, PCYT2, PDK1P1,
NDUFA9, C19orf12, USP31, AC002480.4, GRIN2C, ENSG00000257921, KCNJ4, CZIB-DT, AOC3, HIKESHIP3, H3P21, ENSG00000270708, ZBED4, MRPS30, TSPAN17, PPM1N, ENSG00000225398, AL360268.1, HAGH, COX7A2, PIK3R5-DT, ALG1L9P, ENSG00000257021, ZNF687, PHLDB3,
ENSG00000213839, TUBBP1, MKS1, DNAI4, ENSG00000241723, AC104564.2, BX322557.1, TOPORS, PYROXD2, TSPAN2, PDE6A, TNFAIP8, UBXN7, UBB, SNX30-DT, POLN, MIR4639, MORF4L2, RASSF5, OR2K2, ENSG00000236005, PIGZ, SFT2D1, TRMU, ENSG00000229738,
MIR3913-1, ENSG00000268266, MNDA, PTGR2, SDR42E1, RRM2B, RBM26, CRADD-AS1, OLAH, DCAF13, UCHL1, AL035458.2, EGLN1, CYP3A51P, EDRF1-AS1, NOLC1, NRIP1, ENSG00000259924, FAT1, FO704657.1, CLIC1, FMNL3, SNORD111, MIR744, U2SURP,
C9orf57, PPP1R3E, APMAP, ENSG00000235021, RN7SKP161, LOC100420899, NARS2-AS1, ENSG00000226553, APP, HSD17B1-AS1, EPHA5-AS1, ENSG00000229703, ENSG00000123870, IFNWP19, ENSG00000213438, INO80B, SHANK2-AS3, ENSG00000234496, AC009283.1, ENSG00000241661, ENSG00000236712, C9orf78, FBRSL1, SLC24A5, ENSG00000236121,
AP001063.1, ANP32B, RAPGEF5, CA14, AL354794.1, MYOF, MED12L, ARHGAP15, DDX43, PPP3CB, RALGAPA1P1, TEDDM1, N4BP2, ENSG00000279310, FBXL12, ENSG00000251131, ZNF579, RETREG3, PLXNC1-AS1, PEAK3, RPS17, AL022724.2, RDH8, ZNF226, KRTAP10-2,
ENSG00000270098, CAPN3, LINC01640, RTN4RL2, CDC50B, SRPRB, TGS1, ENSG00000272677, RNF31, LOC101929538, NORAD, TACR2, AL158835.2, ENSG00000270987, NDUFC2, ENSG00000226466, LINC03008, P4HA3-AS1, C10orf71, LINC01694, FBP2, LOC100419806, ARL14EPP1, RIMBP3, AP001020.3,
JOSD2, RAVER1, UCMA, LNCMB1, ENSG00000279757, EMC8, ACSF3, CHRM4, CFAP70, NRAV, ENSG00000241318, DLX2-DT, ENSG00000232332, ADCY5, ENSG00000261611, ERLIN2, MTSS2, SEC61A2, SMOX, RPS12P31, ENSG00000243193, GLT8D2, AL512347.1, VASP, ZNF589,
ENSG00000223473, INPP5K, SNX4, RPL24, SIX5, ENSG00000271377, EIF3J, ELOB, ENSG00000226843, AC093523.1, NKRF, PABPC1, ENSG00000270874, DNAAF3, GAU1, MYH1, PPFIA2, ENSG00000280414, ENSG00000234695, RALGAPA1, UBE2R2, ACTG1P25, ENSG00000250728, CPQ, CAMLG,
ENSG00000279768, PIWIL2, SNORA63D, ENSG00000228236, SPEF1, GAST, PPFIA2-AS2, PIEZO1, SF1, CALCOCO2, ENSG00000216523, PPP2R2B, AC025219.1, AC020978.7, HSF2BP, LINC02212, COQ6, ANAPC15P2, ENSG00000231397, ENSG00000257289, MIR6853, LTAP1, ATP5MFP2, AC011595.1, HAGLR,
LINC02248, ENSG00000141858, MLXIPL, SERPINA13P, CC2D1B, VCL, TRIAP1, LOC124901220, ENSG00000272162, POMC, AL359921.2, PACSIN3, LINC02550, WDR35, AREG, CFAP58, ENSG00000259162, ENSG00000271482, MBD4, RHCG, AC005082.1, CRYBG1, LOC105378333, ENSG00000271267, FHL2,
MTG2, GLTC1, ENSG00000235410, MIR5699, ZMAT5, ABCD3, LINC01210, HERC5, HSPH1, RSRC2, CCNJ, ANKMY2, FAM131C, CYP2A7, DIDO1, APOLD1, LOC107986453, AC003102.1, EFCAB13, ENSG00000280181, ENSG00000269968, THTPA, CLCN6, NDUFA3P4, SSBL3P,
AL158847.1, ZNF883, ENSG00000248840, NUB1, ENSG00000243302, CDK15, OR13C3, ATXN7, SNORD116-1, PLAC8, OR2AM1P, CHRM3, WIZ, RNU6-752P, TFDP1, AC023813.3, AHSA1, MGC12916, ENSG00000266117, ALG12, ENSG00000265028, SRP14P3, DIO3OS, QTMAN, TMX3,
CREB3L1, SCGN, TNFSF13, AC080011.1, EPCIP-AS1, FAM169BP, MUCL3, AC118755.2, GNA14, PIGW, IST1, VOPP1, S100P, ENKD1, ENSG00000248740, SNORA74, KRT18P16, FBXO30, SNORA22B, RN7SL657P, PPL, SLC39A8, HSPA13, CTXND2, ENSG00000237540,
ENSG00000268744, ENSG00000241026, DUBR, VSTM1, C5orf52, MIR874, MIR889, AC130895.1, SLC34A3, LINC02011, MIR8074, ENSG00000215838, ENSG00000206549, RPS21-DT, AC114546.2, ENSG00000257489, DHODH, AL441943.2, MAN2B1, ENSG00000279021, RN7SKP50, ENSG00000259066, ZFP14, DYNC1LI1, CNOT8,
INGX, SERPINH1, ENSG00000282836, COX5B, ENSG00000266190, IGF2BP2-AS1, KRTAP10-7, PRAP1, MAP7D2, RORA-AS1, FBRS, SMARCE1P1, ENSG00000266820, KRTAP19-4, ENSG00000271138, OBSCN, AGER, FAIM2, HOXC-AS1, ENSG00000253242, KLHDC8A, ZDHHC3, RMP64, ENSG00000268889, ENSG00000237646,
ENSG00000281656, ARL6IP5, ANXA11, STX5, ADCY10P1, GALNT11, SYNGR4, PSMD8, ACSL3, COPS7B, VCF2, RN7SK, HMCN1, RPS29P10, DRC3, MAGEF1, MRPL57P1, FAM50B, ENSG00000283228, DUS2, CREBRF, ENSG00000233170, MT1HL1, OR7E109P, CDC27,
CHCHD2P1, RN7SKP16, GSTZ1, JUNB, STIM2-AS1, LOC124900824, CAPN13, RPS13P1, ENSG00000264404, GMPR2, EMID1, DEUP1, ARHGAP1, PAQR3, AKNA, PARK7, ENSG00000217824, ENSG00000131885, HS3ST3B1, MTND3P23, MCU, HDAC3, FCMR, ENSG00000266036, LOC124904668,
LLPH-DT, GDF1, SLC35F5, VIRMA-DT, PUS1, ACACA, AL592402.1, ZBTB34, RPS6P12, TMEM183A, TM9SF1, LINC00106, LINC01191, MIR5192, LINC01587, ALDH3A2, AC009630.3, RNU6-377P, ENSG00000243479, AC007036.2, ENSG00000225965, ENSG00000249357, COL11A2, ODF2, ADGRA3,
AC106900.1, P2RX5, GABRA1, MRPS23, PTMAP5, KCNJ2-AS1, ANKRD10, WASHC5, ENSG00000260778, NIT1, SOAT2, TCIM, ZHX1, HTR3D, ENSG00000254427, WDR83OS, MIR5189, ZNF664, SOD3, ENSG00000196826, CALML4, CCT2, ENSG00000259685, ENSG00000260475, RGS19,
CDC20B, LOC107986277, MIR4279, ABCC6, ACOT12, ENSG00000224815, TMEM100, APOL4, GBX2-AS1, AC023632.6, AC008443.4, RBM4, CEACAM1, TKTL1, YTHDF2, MIR1302-5, HCG25, SYAP1, ENSG00000229388, RHBDL3, FAM222B, FAR1, FAHD1, FTSJ3, DNAH1,
TRERF1, LINC02540, LCE1B, RECQL5, ARPC1A, DCAF10, AL139161.1, ENSG00000242152, TBC1D20, RN7SKP46, SLC25A37, AL138966.2, TIMP2, WDR75, RNA5SP358, ENSG00000177822, SNORA44, AC247036.1, FSTL1, MRPL42P6, TDRD10, NAMPTP2, SNX33, AC137834.2, FNDC8,
MEGF8, AL138916.2, AC022034.4, KCTD1, LOC100128833, ENSG00000250519, RNU6-101P, ENSG00000230330, ENSG00000226435, ENSG00000253582, YEATS4, ENSG00000205361, PMS2P3, ENSG00000258851, SH2B3, ENTREP2, RAB12, MIR432, MRTFA, SLC22A31, AC087521.3, KIN, ENSG00000258427, SLC71A1, PLXNC1,
ENSG00000214009, CAPN7, TOP1, LINC01890, ZSCAN12, SPACA9, ZNF671, CTAGE7P, MIR5708, ENSG00000234261, TMSB15B, PDCD2P1, ARHGAP11B-DT, TTC8, WT1, ABCA2, SOCS6, ENSG00000248924, SNORA10, SLC2A10, THADA, PFDN4, FUT8, ZNF2, LINC01348,
USP3-AS1, RN7SL32P, COMTD1, ZDHHC17, TUBB1, CYP3A7, LOC124904542, CSPG5, GALK2, SOX9-AS1, ENSG00000242366, ENSG00000254270, RPL7AP81, ENSG00000227934, CYLD, RHOH, PLCXD3, AL157871.5, SLC35D3, LINC00606, MFSD6L, AP001790.1, PIF1, DMP1-AS1, ENSG00000226755,
AC008870.1, ENSG00000279069, AC093732.1, HNRNPH1, NRSN2-AS1, PSPC1P1, DHRS1, ZRSR2, ARL2, PRKAB2, CEACAM16-AS1, AL033381.2, ENSG00000274775, CPT1B, ZBTB14, MMP1, ENSG00000244159, ABCD2, PLA2G15, POU5F1P4, LRRFIP1, AC127024.5, LOC124900310, SNORD70, PKN1,
APLP2, TILRLS, RTN4RL1-AS1, AC015712.4, SLC6A3, HERC2P3, ANO6, BEND3, COPZ1, PLSCR1, NBEAL1, BRD3, FOLR3P1, SPTBN2, ENSG00000270532, MRPS9, ENSG00000224157, SCGB3A2, ENSG00000259592, AP001439.1, IGFBP7-AS1, OR13E1P, PRKG2, PLXNB1, ENSG00000270090,
CFAP20DC, ENSG00000226211, ENSG00000250711, RUFY1, GOT2, LINC02971, RPL23AP36, STEAP3, LOC105376034, ZBP1, AC012676.3, MYG1, RN7SL851P, TOR4A, RPS4XP21, ENSG00000245958, ENSG00000270788, TUBGCP4, AC007389.5, MT1X, RNU6-664P, ADGRA2, MAP7-AS1, ENSG00000255330, QKI,
FYRD1, ENSG00000228415, AC008992.1, LOC100128079, ARL2BP, CEBPB, AL031674.1, CRIM1, LINC01451, MTRFR, SLC19A2, UPB1, PDLIM2, ENSG00000229220, JPT1, SNORD15B, RPL17P27, RFKP3, EOLA2-DT, LAMA5, MCM10, LOC105372107, CRACDL, ZNF473-AS1, DNMT3B,
EFNA5, ENSG00000254850, ENSG00000243744, ARHGEF40, GTPBP1, ADAM17, ENSG00000272721, ENSG00000263505, ENSG00000236445, PTGER2, ENSG00000233526, CPVL-AS2, ENSG00000256385, SFXN4, LINC01969, ENSG00000258536, ENSG00000259722, ESYT1, MCM8-AS1, ENSG00000236928, PFKP, TBC1D26, LINC01115, SPRING1, ACTG1P19,
ENSG00000256646, ENSG00000229119, TRA2A, TFRC, ENSG00000271810, MYH11, ENSG00000277922, GPT2, RBMS1, KIAA0825, MICF, LRRC51, HYLS1, ENSG00000279036, VCPKMT, PRAME, NDUFB8, IMPDH1, LINC02125, AC211476.2, SEMA3D, ANKRD45, AC006111.1, ULBP3, LSM14B,
MTFMT, KRAS, MIR301B, AL157904.1, HDAC1P2, EIF5B, RMND5B, TMEM208, LINC00639, RPL26P32, DPY19L2P3, Z93930.2, AL451042.1, AC004803.1, BCL2L2-PABPN1, TMOD3, SDF2, ZMYM1, WARS2-AS1, ENSG00000280394, AC022098.2, MIR7851, LY6H, CCNB2, SPPL2A,
LRIG2-DT, MIR6078, AC005856.1, IGHV3-66, ENSG00000249215, LOC101926948, EFCAB6-DT, ENSG00000261002, RN7SL815P, HMCES, AC084211.1, ACAA1, LINC02845, ENSG00000261353, GCNAP1, RER1, ENSG00000271609, LINC02744, ENSG00000229862, ENSG00000146521, INTS2, ENSG00000244239, LOC124901526, ANAPC4, PSMB8,
ARHGAP31-AS1, SIAE, MRPL9, MICALL2, MIR3197, RPL31P14, SLCO4C1, RN7SL352P, ENSG00000258983, COL21A1, GTF2H2C, OSR2, SMIM14, RPL23AP22, ATG4C, ENSG00000231612, FERMT3, PPME1, LONP2, SLC9B1P3, PGM5P3-AS1, RN7SL806P, ZNF436, AC007114.2, MIRLET7D,
ENSG00000175779, SECISBP2L, CD99L2, ZNF688, DNAH9, IGHV3-52, XIRP1, RN7SL580P, NTNG1, CYP2D6, ENSG00000279235, AC069257.1, IGLVIV-53, RPS20P9, PCDHGC3, TMEM9B, ENSG00000251250, ENSG00000256763, ENSG00000236505, TYMSP2, LOC100420569, RELL1, NAA10, INO80B-WBP1, HOXB4,
ZMYND8, XRN2, NMS, ENSG00000272662, SYCE3, ENSG00000234922, ACTN1, SOD1, ESD, MAGED2, RNU6-312P, SNCB, MIR6833, CDK5RAP3, OLFML1, ENSG00000241350, SIGLEC10, ENSG00000258690, TLE4, NCOA2, MIR345, DCTN3, OSCAR, PEDS1, ENSG00000228801,
IFFO1, PCOLCE, PRKAR1AP1, MIR3913-2, ENSG00000261575, STX1A, ENSG00000228055, CLDN5, ENSG00000273155, H2AL3, HMGB1P43, LOC105372424, AC132872.3, AC092119.3, ENSG00000253695, SAXO5, COL22A1, ENSG00000243038, ZNF12, FGD5, DDX59, TLX1NB, CAD, ENSG00000232505, RRM2,
RNA5SP185, ENSG00000261147, MAIP1, CCDC146, PIH1D1, IFITM3, IL10RA, RNU6-239P, AC018809.2, LHX1-DT, CEP295, PLEKHM1, RASGRF2, ENSG00000206120, APBB3, IFTAP, ARGLU1, MIR3155A, ATRN, SFPQ, YWHAZ, PTPDC1, ARL6, DEFA8P, ENSG00000231160,
ZNF451, ENSG00000259531, ENSG00000283005, ADORA1, AKAP8L, ENSG00000255916, SNORA63, AL137026.1, ENSG00000237922, LOC105374308, ALKBH4, BMS1P4-AGAP5, NVL, BLTP1, DEFA7P, ENSG00000279075, RN7SL220P, GLB1, BRCA2, RPS6KA5, CHCHD3, AL136376.1, SLC7A10, ENSG00000229365, ENSG00000237601,
KDM7A-DT, ZBTB40, RNU7-113P, ANXA8L1, TRBV7-2, SPIDR, SCML2, LOC124904411, PKDCC, AL353708.3, SPMIP8, H3P7, PLAGL2, ENSG00000215154, TCEA3, ENSG00000261239, SNORD12B, ENSG00000258179, PMCH, BRWD1, RHBDF1, PIAS1, ENSG00000258552, LINC01872, ENSG00000258895,
PLAAT3, ENSG00000229836, SLAIN1, TES, PRELID1, LINC01671, ENSG00000213277, ENSG00000271385, HNRNPK, ARFIP1, MAPK3, C1QTNF2, RNU4-38P, CADM4, SNN, RNU2-16P, NOTCH3, CETN3, SUN2, DOCK7-DT, AC073912.1, SH3BP1, LOC124902752, AC005523.1, MTCO1P31,
ENSG00000176124, BNIP3, ZNF674, RNU6-711P, STT3A-AS1, AP001157.1, BRI3, RN7SL608P, PRCC, GIGYF2, PALM2AKAP2-AS1, ENSG00000227616, ENSG00000267321, RN7SL34P, ENSG00000282852, LKAAEAR1, LOC100128548, RPL23AP12, ENSG00000214192, GRID1-AS2, ANKRD30B, DUSP10, CCT4, PRR5L, IGHD3-9,
CLN8, KRT8P38, AL121672.3, ENSG00000223951, ENSG00000259217, ABHD16A, XPO1, SPNS2, CARD10, AC003101.2, SLC2A13, DCAF17, LINC02029, CDK14, ENSG00000258466, MIR5589, FADS6, ZNF544, AC004223.4, SLC4A2, ENSG00000248415, ENSG00000232706, LOC400627, MRPS25, ARF1,
ENSG00000275146, C11orf96, IGKC, OSGEPL1-AS1, CLIP4, ENSG00000169253, METTL13, MIR4757, GIPC1, LINC00487, SMAD4, PALM2, AC243829.1, LOC100420466, ZNF225-AS1, ENSG00000229970, NIPSNAP2, ENSG00000254502, SORBS3, MYSM1, RNPEPL1, LOC401703, DEFA9P, KRTAP19-6, RNU4-82P,
HEMK2, RNASE12, ADIPOR2, SH3KBP1, RPL7, ENSG00000251203, ELP6, ZMIZ1-AS1, ZNF833P, ERMP1, MEA1, C2orf69P4, ENSG00000251666, ENSG00000256630, ENSG00000166104, FRS2, TMEM98, SLC5A5, NDUFS1, PIK3CB, CD109-AS1, ZNF488, ENSG00000227014, PPP1R12B, TRBV2,
MIR4536-1, AL354861.2, ERBIN, RPL13AP27, MRPS33, ENSG00000230630, RNASE4, IGFL2, TAC3, ERLIN1, ENSG00000255085, ENSG00000230022, DDX24, HSDL1, FKRP, ATL2, AL033384.1, NEUROG2-AS1, LMNA, ENSG00000237637, FBXL14, LOC100420116, ENSG00000258692, AC008569.1, TPGS1,
SDE2, AL049871.1, ENSG00000226096, PKD1L1-AS1, MIR4638, INAFM2, ENSG00000230500, DDX60L, LOC124904715, MIR194-2HG, GLTPD2, VTRNA1-2, PILRA, RPL34P27, ENSG00000234393, LINC02111, AP002336.2, RNA5SP203, RNY4P7, AL450263.1, TRIM50, CACNG4, PEX5, CMIP, TESC,
ADAM2, UCP1, CALCR, ENSG00000236440, ENSG00000228393, ENSG00000272546, AC000068.3, ENSG00000233352, AQP5, RBMXL1, ENSG00000250329, CNTN1, SLC14A1, QTRT2, GSTM3, STX4, LINC01923, ADAM20P1, ENSG00000255432, OOSP4B, BMX, B4GALT4, GABBR2, LOC101927468, SNORD56,
RNU6-807P, ENSG00000248113, ENSG00000231726, AC007998.4, RASSF8, FBXO6, AC009229.2, ODR4, AL121894.2, RARRES1, FFAR2, RNA5SP193, ENSG00000270655, NOXA1, KCNMA1-AS1, ENSG00000249774, LCP2, PNLIPRP1, ENSG00000215368, CASC9, DCAKD, GATD1-DT, ENSG00000267658, ENSG00000228657, MYPN,
FAM91A1, PBX1, HCP5B, AKR1C1, CCL1, ACTG1, ENSG00000103472, MUTYH, ERI3-IT1, RN7SKP193, COMT, AL591926.5, RPL31P62, ENSG00000234259, AC016542.1, CREB3L4, FRYL, DNAJB8, AC012615.4, ENSG00000224550, ENSG00000224769, ENSG00000235763, ENSG00000261727, ENSG00000159712, CATSPERG,
UGT1A11P, NFE2L1-DT, PTGR3, CWC15, CTSD, WIPI2, AHCYL1, NLK, CANT1, LOC100419293, TNFRSF14, TERB1, PM20D1, COL28A1, ENSG00000246250, WDR33, GUSB, ENSG00000259347, CATSPER2P2, ENSG00000226977, IL9RP5, ENSG00000133961, PRRC2C, RPS11P5, CCNI,
TSG101, AC125421.2, FAM3B, CCDC126, ENSG00000242951, RUVBL2, ENSG00000140650, SERHL2, ENSG00000258657, BPIFB3, ENSG00000280130, ALDH1A3, ZNF646, TAX1BP1, ENSG00000270711, RNU6-483P, RPSAP33, AC018558.2, ENSG00000279741, SLC11A2, AC020907.4, SHD, SMAD2, ANKRD20A18P, STXBP5-AS1,
ECI2, RPL11P4, TOR1AIP2, ENSG00000224725, EBAG9, HOXB3, MIR3681, CEP170, CFAP69P1, SYDE1, RN7SL505P, RN7SL732P, AC012368.1, AP003718.1, HNRNPA1L2, RNASEK-C17orf49, BRPF1, RPS3AP10, ECEL1, STXBP5, RNU2-52P, CYP24A1, ANGPTL6, MARCHF10-DT, MTBP,
POFUT3, LOC100420707, KATNBL1, HNRNPUL2, ENSG00000235354, ENSG00000239254, C2CD3, PHF13, RNU6-92P, POLD1, EIF4B, GASK1B-AS1, MIR6812, LBX1, OTX1, RTP5, DENND2B, HOOK1, ZNF654, SETBP1, ENSG00000249312, TRIM46, ATP6AP2, WDR43, IDI2-AS1,
FAM149B1, TESPA1, ENSG00000224616, CD200, SH3BP5L, DKK2, ENSG00000236480, TNK2, RN7SL677P, LOC124904974, SLC6A4, ENSG00000225442, ENSG00000280671, AC108462.1, AC008734.1, TBCEL, UBE3A, ENSG00000230310, AC015802.4, ENSG00000249013, CD96, MIR6730, ADGRD2, PIGU, RALY,
GTPBP2, ZNF230, ENSG00000223299, SYT6, ENSG00000256804, LOC107986163, IL17RA, MIXL1, ZFP36, MRPL49P1, ENSG00000270469, ENSG00000243609, DYNLL1, DNASE1L1, OLFML2A, CDH18, TP53I3, POLR1H, ERICH1, GOLM2, MTX1, NDUFC2-KCTD14, RMI1, AC018552.2, UTF1,
AL139317.1, KCNJ6, RNU6-358P, KCNC4-DT, CABP1-DT, FKBP4, XPC, TRD-AS1, ENSG00000235072, ZDHHC20P2, DIP2A-IT1, SLC6A6, PIM1, KIF4A, ENSG00000180172, YWHAH, DZIP1, AL354950.1, ENSG00000267359, PROM1, AL049651.2, MIR6835, DOC2B, FABP6, AC011461.1,
AC011939.2, BLOC1S1, CACNG1, ENSG00000235009, IFT27, CCDC83, TTC14-DT, AL139118.1, PAFAH2, UGT1A1, TMEM38B, KLHDC10, AC025278.1, ENSG00000228135, MAP2K6, CCHCR1, DIS3L2, PKD2, MLLT11, NUPR1, EXOSC9, PLAA, ENSG00000279084, CASQ1, SLX4,
GNL2, FGD4, ENSG00000196295, ACTC1, ENSG00000253216, KIAA0319, EID3, DNAJB6P8, AC005920.4, LOC651644, ENSG00000249679, OSR1, AC090970.1, FZD8, ENSG00000275144, SLC8A3, LOC101929297, PSG7, FAF2, ENSG00000232944, RN7SKP72, PRDM10-DT, EPCAM, ENSG00000257390, KLF5,
RNA5SP74, MT1M, ENSG00000255318, ENSG00000260239, RPS3AP41, ENSG00000257683, ENSG00000237833, AC021491.4, GOLPH3, WNT10A, ENSG00000279448, EXT1, ENSG00000229101, ENSG00000231398, ENSG00000231167, ELOVL6, LL0XNC01-250H12.3, GORASP1, MIR1260B, SRP9, ENSG00000218350, AC092941.1, DHX30, LARP4, AC092920.1,
OR1I1, ENSG00000264189, RN7SL242P, TUBG1, AC116903.1, SLC25A24, HDGFL3, CAPN11, POMK, CCNYL6, FGFR3P4, NSFL1C, MRLN, ENSG00000254279, ENSG00000223117, ERP44, AC012464.3, HUS1, MIGA2, CHCHD2P11, AL359551.1, AL118522.1, SLC1A3-AS1, HEBP1, ANGEL1,
ENSG00000274468, PEG10, AC135048.2, RGS12, NUDT2, AC091167.5, ENSG00000278913, MIR4300HG, ZNF575, AC093227.1, MEIS1, AL445237.1, SPATA2, FAM228B, TNRC6B, S100A2, DGCR8, NUP210, PTGR1, DTX4, PCNP, GPI, CFAP99, TM6SF1, IGLVV-66,
AIG1, ENSG00000229961, ENSG00000258507, KBTBD12, PAPOLB, VN1R5, ENSG00000235586, AL021878.2, ENSG00000230611, RNA5SP293, ALPK2, C9orf50, ENSG00000225205, TAMM41, CBY1P1, CD99P1, COMMD6, ENSG00000265008, DCLK3, SINHCAF, AL031709.1, ENSG00000235069, ENSG00000262670, RN7SL800P, GTF2F2,
SKAP1, TLR1, LRP6, MRO, RPL9P20, TRAV38-2DV8, AC097724.1, RBM15-AS1, LRG1, RNVU1-27, MTAP, AC025178.1, ENSG00000277694, ENSG00000231625, ENSG00000224367, TMTC3, H2AZ2-DT, ENSG00000275834, AC019254.1, ALAD, CCNG1, RNFT1, TMEM147, SERAC1, CCNE1,
APEX1, ENSG00000213344, SLC25A13, RPS27AP5, C3P1, FMO5, RNA5SP422, ENSG00000214807, LINC02639, FIP1L1, ENSG00000280262, ZNF85, DDX42, ENSG00000233639, RPL21P21, GPSM2, SPTBN4, LDHAL6B, NBEAP4, ACADL, BRF1, AP006565.1, PRR11, HDGFL1, ENSG00000278953,
TOM1, ENSG00000279396, ENSG00000279253, AC091563.1, ABCA1, DPY19L2P2, AC079322.1, LOC100419356, ENSG00000124593, LOC100418723, NUAK1, UPK1A, SPIRE1, ENSG00000253237, CSTB, PPIAP32, KRTAP10-8, CEBPA-DT, PEX12, LINC03016, MIR4457, NOL4, ENSG00000233028, MAPK8IP1, RPLP0P3,
CLPX, MIR6766, ST8SIA3, AC016257.1, LINC01258, TAF13, CCNL1, SNAP25, FBXO42, ENSG00000255397, TCF7L1, ENSG00000254045, MIR5091, SHKBP1, PLPP1, SNRPG, CAPN9, FOXD3-AS1, BBS12, AL133216.1, RRP1B, AC015853.1, TUBBP9, SURF6, BTF3P14,
RN7SKP231, MS4A13, SNAI3-AS1, AL133304.3, PLA2G2A, SP1, MDC1, NMUR2, TRPC1, ENSG00000247993, DDX11L17, AC019118.2, LOC100128362, NCBP3, ZNF362, ANKDD1A, RPL23AP82, AC022509.4, ZNF266, HSPA5-DT, ENSG00000240435, ENSG00000234041, IFT88, EIF3H, NR5A2,
CDIPT, MIR933, AC064801.1, LRIG3-DT, PSMD1, TBR1, ENSG00000255326, ENSG00000204860, C5, ZNF34, PPIP5K2, AC138207.4, LINC01036, TDRD6, ENSG00000270330, KRTAP4-8, HMGN4, ITGB4, RNF139-DT, ZNF148, WDR36, RNU6-475P, ENSG00000235013, HIBADH, ENSG00000242326,
LYPLAL1-DT, AC074011.1, IGHVII-51-2, RN7SL624P, AC097634.2, TMEM259, ENSG00000250038, AIM2, ZDHHC1P1, SMAD1, MTERF1, MAP2K3, VPS13C, TZMP1, CFAP91, AC009133.2, AC008982.2, THNSL1, KNTC1, ENSG00000272931, RNU6-644P, LRRC56, NUP155, GRM8, CLN5,
ENSG00000278966, MSH4, ENSG00000259367, H2BC16P, FCGR3A, ENSG00000241738, AC107072.1, HEPACAM, AC011468.5, SLC5A6, NGRN, UCK1, LINC00491, GPATCH11, ARFIP2, RWDD1, GGCT, NET1, COQ7-DT, ENSG00000223586, UCHL3, ADAD2-AS1, ENSG00000279588, OTULIN-DT, TMEM129,
C1QTNF1, AC018521.3, AC027808.2, FBXO48, CR1L, KHK, MIR496, FXYD2, FLNC-AS1, AL137024.1, HTR4, SQOR, ABCC10, GNE, SLIT2, AL162386.2, CASP7, ASPRV1, LOC124900481, MIR4659A, TACO1, AC004156.1, ENSG00000270710, ENSG00000258474, MARCHF3,
C2orf76, AC145285.6, AC009034.1, LSM12, SYNJ2-IT1, MIB2, UBA52P9, ENSG00000250600, KRT79, ENSG00000270753, AC239800.2, ENSG00000228460, VWFP1, LINC02901, ENSG00000235084, GORAB-AS1, AL021153.1, SHH, GTF2B, ZNF670, ENSG00000279266, CCT6B, MAPK15, C11orf91, UQCRB-AS1,
ENSG00000266905, GEN1, RTL5, ENSG00000231668, LRCOL1, LIPF, H3P18, ADH4, NFKBIE, MRPL44, AC091182.2, DUSP9, FAM180A, TRPC2, THBS3, AC024614.1, CTNS, CCDC47, RPL21P129, ZNF274, THAP11, RNU7-81P, MIR7150, SNX18P2, ZNF19,
ZNF778, SERP1, ENSG00000280186, APBB2, PRSS48, PRKAA1, EPPK1, MBOAT1, CLDN16, PGLYRP3, PRPF19, ENSG00000156273, USP51, ZBTB20-AS1, ENSG00000267129, BMP8A, RNU5A-8P, APOC1P1, ATP6V1B2, DCAF4, DAPK2, LINC02984, ENSG00000258519, MPP3, HYAL4,
NEK2-DT, LRRC46, ENSG00000213461, IGLV7-43, EMC3, KRT18P6, MRPL47, NDRG1, LINC02981, RPL19P19
